Organism: Candida albicans SC5314
Source: Gene Ontology annotations
Aspect: biological process
Evidence codes: IEA electronic annotation

Genes annotated directly (1):
- MYO2 (myosin 2): acts upstream of or within, IEA

Further genes annotated to more specific terms (6):
IQG1, CAALFM_C204850CA, SAC6, BNR1, BNI1, ABP2

GO term: actin filament bundle organization
A process that results in the assembly, arrangement of constituent parts, or disassembly of an actin filament bundle.
Identifier: GO:0061572
Parent terms: is a actin filament organization
Child terms with annotated genes: actin filament bundle assembly (6); actin filament bundle distribution (2); formin-nucleated actin cable organization (2)
